# vascular process in circulatory system

Organism: Homo sapiens
Source: Harmonizome dataset GO Biological Process Annotations 2025
Set type: biological process
Association: gene-biological process associations from curated gene annotations
Measurement: association by literature curation

A circulatory process that occurs at the level of the vasculature. (Gene Ontology, GO_0003018)

Genes (13):
- ACE (angiotensin I converting enzyme)
- ACE2 (angiotensin converting enzyme 2)
- ADCY6 (adenylate cyclase 6)
- AGTR1 (angiotensin II receptor type 1)
- GCLC (glutamate-cysteine ligase catalytic subunit)
- GCLM (glutamate-cysteine ligase modifier subunit)
- ITGB1BP1 (integrin subunit beta 1 binding protein 1)
- NANOS3 (nanos C2HC-type zinc finger 3)
- NPPB (natriuretic peptide B)
- NPR1 (natriuretic peptide receptor 1)
- ROCK1 (Rho associated coiled-coil containing protein kinase 1)
- ROCK2 (Rho associated coiled-coil containing protein kinase 2)
- SCPEP1 (serine carboxypeptidase 1)

Link: http://amigo.geneontology.org/amigo/term/GO:0003018
